GO term: DNA-templated transcription
Species: Candida albicans SC5314
Database: Gene Ontology annotations
Description: The synthesis of an RNA transcript from a DNA template.
Identifier: GO:0006351
Synonyms: DNA-dependent transcription; transcription, DNA-dependent; transcription, DNA-templated
Parent terms: is a RNA biosynthetic process; part of gene expression
Child terms with annotated genes: DNA-templated transcription initiation (59); DNA-templated transcription termination (11); DNA-templated transcription elongation (20); transcription by RNA polymerase I (19); transcription by RNA polymerase II (67); transcription by RNA polymerase III (20); mitochondrial transcription (5); mRNA transcription (1); snRNA transcription (1); rRNA transcription (14); tRNA transcription (5)
Aspect: biological process
Evidence codes: IEA electronic annotation; IMP mutant phenotype

Genes annotated directly (4):
- SEF1 (Sef1p): acts upstream of or within, IMP PMID:38980069; IEA
- STP2 (Stp2p): acts upstream of or within, IMP PMID:40846842
- ZCF13 (Zcf13p): acts upstream of or within, IMP PMID:38982056; IEA
- DAL81 (Dal81p): acts upstream of or within, IMP PMID:40846842; IEA

Genes annotated directly: acts upstream of or within, IEA (60):
- ARO80 (Aro80p)
- ASG1 (Asg1p)
- CAALFM_C101590CA (DNA-directed RNA polymerase II subunit RPB2)
- CAALFM_C101860WA (transcription elongation factor DST1)
- CAALFM_C105230WA (DNA-directed RNA polymerase III subunit)
- CAALFM_C112820CA (DNA-directed RNA polymerase core subunit)
- CAALFM_C201070WA (DNA-directed RNA polymerase I subunit)
- CAALFM_C201870CA (uncharacterized protein)
- CAALFM_C204490WA (uncharacterized protein)
- CAALFM_C207200WA (DNA-directed RNA polymerase II core subunit)
- CAALFM_C301220WA (uncharacterized protein)
- CAALFM_C306150WA (uncharacterized protein)
- CAALFM_C403040WA (DNA-directed RNA polymerase core subunit)
- CAALFM_C404120CA (TFIIH/NER complex subunit)
- CAALFM_C405630WA (DNA-directed RNA polymerase II core subunit)
- CAALFM_C405870CA (uncharacterized protein)
- CAALFM_C407060WA (DNA-directed RNA polymerase III core subunit)
- CAALFM_C502620CA (uncharacterized protein)
- CAALFM_C701210CA (DNA-directed RNA polymerase III subunit)
- CAALFM_C702160WA (uncharacterized protein)
- CAALFM_CR01950WA (DNA-directed RNA polymerase I subunit)
- CAALFM_CR02890CA (DNA-directed RNA polymerase III subunit)
- CAALFM_CR05550CA (DNA-directed RNA polymerase III core subunit)
- CAT8 (DNA-binding transcription factor)
- CTA4 (oleate-activated transcription factor)
- CTA7 (Cta7p)
- CTF1 (Ctf1p)
- FGR17 (Fgr17p)
- FGR27 (Fgr27p)
- HIR1 (Hir1p)
- HIR2
- MRR1 (Mrr1p)
- MRR2 (Mrr2p)
- PPR1 (Ppr1p)
- PUT3 (Put3p)
- ROB1 (Zn(II)2Cys6 transcription factor ROB1)
- RPA12 (DNA-directed RNA polymerase I core subunit)
- RPA135 (DNA-directed RNA polymerase I core subunit)
- RPA190 (DNA-directed RNA polymerase I core subunit)
- RPB11 (DNA-directed RNA polymerase II core subunit)
- RPB8 (DNA-directed RNA polymerase core subunit)
- RPC10 (DNA-directed RNA polymerase core subunit)
- RPC11 (DNA-directed RNA polymerase III core subunit)
- RPC19 (DNA-directed RNA polymerase core subunit)
- RPC40 (DNA-directed RNA polymerase core subunit)
- RPO21 (DNA-directed RNA polymerase II subunit RPB1)
- RPO26 (DNA-directed RNA polymerase core subunit)
- RPO41 (DNA-directed RNA polymerase)
- STB5 (Stb5p)
- SUC1 (transcription factor)
- TAC1 (Tac1p)
- TEA1 (Tea1p)
- ZCF10 (Zcf10p)
- ZCF15 (Zcf15p)
- ZCF24 (Zcf24p)
- ZCF25 (Zcf25p)
- ZCF26 (Zcf26p)
- ZCF29 (Zcf29p)
- ZCF38 (Zcf38p)
- ZCF5 (Zcf5p)

Further genes annotated to more specific terms (85):
- BRF1 (transcription factor TFIIIB subunit)
- CAALFM_C101820CA (TFIIH complex kinase subunit)
- CAALFM_C103360WA (chromatin-remodeling ATPase)
- CAALFM_C107280CA (TFIIH complex subunit)
- CAALFM_C107810CA (uncharacterized protein)
- CAALFM_C110120CA (transcription factor TFIIE subunit)
- CAALFM_C110920WA (transcription factor TFIIIC subunit)
- CAALFM_C111910WA (uncharacterized protein)
- CAALFM_C112350WA (exosome catalytic subunit)
- CAALFM_C200220CA (transcription factor IIF subunit)
- CAALFM_C201490CA (TFIIH/NER complex subunit)
- CAALFM_C202120WA (RNA polymerase specificity factor)
- CAALFM_C202500WA (TATA-binding protein-associated factor TAF7)
- CAALFM_C202630WA (uncharacterized protein)
- CAALFM_C205910WA (uncharacterized protein)
- CAALFM_C210680WA (uncharacterized protein)
- CAALFM_C303930WA (uncharacterized protein)
- CAALFM_C307630CA (uncharacterized protein)
- CAALFM_C401910WA (transcription factor TFIIIC subunit)
- CAALFM_C402090CA (exosome non-catalytic core subunit)
- CAALFM_C403090WA (transcription initiation factor IIA large subunit)
- CAALFM_C404510WA (transcription factor TFIIIC subunit)
- CAALFM_C406090CA (uncharacterized protein)
- CAALFM_C503830CA (chromatin modification protein)
- CAALFM_C504640CA (uncharacterized protein)
- CAALFM_C504990WA (DNA-directed RNA polymerase III subunit)
- CAALFM_C600640CA (TFIIH/NER complex subunit)
- CAALFM_C601920CA (uncharacterized protein)
- CAALFM_C603210CA (DNA-directed RNA polymerase III subunit)
- CAALFM_C701400CA (uncharacterized protein)
- CAALFM_CR01420WA (transcription factor TFIIIB subunit)
- CAALFM_CR02970CA (TFIIH/NER complex ATPase/helicase subunit)
- CAALFM_CR04310CA (uncharacterized protein)
- CAALFM_CR04450CA (chromatin modification protein)
- CAALFM_CR05560WA (TFIIH/NER complex subunit)
- CAALFM_CR05910WA (uncharacterized protein)
- CBF1 (Cbf1p)
- CDC68 (chromatin-remodeling protein)
- CDL1 (Cdl1p)
- CRK1 (cyclin-dependent serine/threonine protein kinase)
- CTR9
- DCR1 (ribonuclease III)
- ELA1 (elongin A)
- FHL1 (Fhl1p)
- GCN5 (histone acetyltransferase)
- HFL2 (negative cofactor 2 transcription regulator complex subunit)
- IFH1 (Ifh1p)
- KIN28
- MED19 (Med19p)
- MSU1 (Msu1p)
- NCB2 (negative cofactor 2 transcription regulator complex subunit)
- PZF1 (Pzf1p)
- RAD3 (TFIIH/NER complex ATP-dependent 5'-3' DNA helicase subunit)
- RPA34 (DNA-directed RNA polymerase I subunit)
- RPB4 (DNA-directed RNA polymerase II subunit)
- RPB7 (DNA-directed RNA polymerase II subunit)
- RPC31 (DNA-directed RNA polymerase III subunit)
- RPC53 (DNA-directed RNA polymerase III subunit)
- RRN11 (Rrn11p)
- RRN3 (rDNA-binding RNA polymerase I transcriptional factor)
- RSC2
- RSC4
- SEN1 (putative DNA/RNA helicase)
- SPT4
- SPT5 (transcription elongation factor)
- SPT6 (chromatin-remodeling histone chaperone)
- SSU72 (RNA polymerase II subunit A C-terminal domain phosphatase)
- SUA71 (transcription factor TFIIB)
- SUA72 (Sua72p)
- SUV3 (ATP-dependent RNA helicase)
- TAF10
- TAF12
- TAF12L
- TAF145 (Taf145p)
- TAF19 (Taf19p)
- TAF4 (Taf4p)
- TAF60 (Taf60p)
- TBF1 (Tbf1p)
- TBP1 (TATA-binding protein)
- TFA1 (transcription factor TFIIE subunit)
- TFC4 (transcription factor TFIIIC subunit)
- TFG1 (transcription factor IIF subunit)
- TOA2 (transcription initiation factor IIA subunit gamma)
- TOR1 (phosphatidylinositol kinase-related protein kinase)
- TSM1 (Tsm1p)
